Organism: Macaca mulatta
Source: Gene Ontology annotations
Aspect: biological process
Evidence codes: IBA biological aspect of ancestor; IEA electronic annotation

Genes annotated directly (3):
- A0A5F7ZJX0: involved in, IEA
- ST6GAL2 (ST6 beta-galactoside alpha-2,6-sialyltransferase 2): involved in, IEA
- MOGS (mannosyl-oligosaccharide glucosidase): involved in, IEA

Genes annotated directly: involved in, IBA; IEA (5):
- GLA (galactosidase alpha)
- ST8SIA2 (ST8 alpha-N-acetyl-neuraminide alpha-2,8-sialyltransferase 2)
- ST8SIA4 (ST8 alpha-N-acetyl-neuraminide alpha-2,8-sialyltransferase 4)
- A0A5F8A7H3
- ST8SIA3 (ST8 alpha-N-acetyl-neuraminide alpha-2,8-sialyltransferase 3)

Genes annotated directly: involved in, IBA (7):
- NAGA (alpha-N-acetylgalactosaminidase)
- ST6GALNAC3 (ST6 N-acetylgalactosaminide alpha-2,6-sialyltransferase 3)
- ST6GALNAC4 (ST6 N-acetylgalactosaminide alpha-2,6-sialyltransferase 4)
- ST6GALNAC5 (ST6 N-acetylgalactosaminide alpha-2,6-sialyltransferase 5)
- ST6GALNAC6 (ST6 N-acetylgalactosaminide alpha-2,6-sialyltransferase 6)
- ST8SIA1 (ST8 alpha-N-acetyl-neuraminide alpha-2,8-sialyltransferase 1)
- ST8SIA5 (ST8 alpha-N-acetyl-neuraminide alpha-2,8-sialyltransferase 5)

Further genes annotated to more specific terms (25):
B3GALNT1, B3GALT1, B4GALT1, CTBS, FUT1, FUT7, FUT9, GAA, LALBA, LCT, MAN2B2, MAN2C1, MGAM, MGAM2, MGAT2, MPDU1, NEU1, NEU2, NEU3, NEU4, SI, ST3GAL2, ST3GAL4, ST6GALNAC1, TREH

GO term: oligosaccharide metabolic process
The chemical reactions and pathways involving oligosaccharides, molecules with between two and (about) 20 monosaccharide residues connected by glycosidic linkages.
Identifier: GO:0009311
Synonyms: oligosaccharide metabolism
Parent terms: is a carbohydrate metabolic process
Child terms with annotated genes: disaccharide metabolic process (7); oligosaccharide biosynthetic process (13); oligosaccharide catabolic process (12)
